# craniopharyngioma

Organism: Homo sapiens
Source: Harmonizome dataset GeneRIF Biological Term Annotations
Set type: biological term
Association: gene-biological term associations from literature-supported statements describing functions of genes
Measurement: association by literature curation

Genes (10):
BMP2 CLDN1 EPCAM GHRL HIF1A IL6 PTTG1 RUNX2 SP7 SPARC
